desmoid tumor
Homo sapiens, Rat Genome Database disease ontology annotations

A connective tissue benign neoplasm that occur most often in the abdomen, arms and legs.

Identifier: DOID:0080366
Parent terms: is a connective tissue benign neoplasm
Evidence codes: IAGP association of genotype and phenotype

Genes annotated directly (2):
- CTNNB1 (catenin beta 1): IAGP from ClinVar PMID:10597266; IAGP from ClinVar PMID:15133491
- APC (APC regulator of Wnt signaling pathway): IAGP from ClinVar PMID:10597266; IAGP from ClinVar PMID:10782927; IAGP from ClinVar PMID:20963189
